microRNA set: mir-3154
Species: Homo sapiens
Database: miEAA, miRBase Family precursor

microRNAs (1):
- hsa-mir-3154
